GO term: positive regulation of protein localization to phagocytic vesicle
Species: Sus scrofa
Database: Gene Ontology annotations
Description: Any process that activates or increases the frequency, rate or extent of protein localization to phagocytic vesicle.
Identifier: GO:1905171
Synonyms: positive regulation of protein localisation in phagocytic vesicle; positive regulation of protein localisation to phagocytic vesicle; positive regulation of protein localisation to phagosome; positive regulation of protein localization in phagocytic vesicle; positive regulation of protein recruitment to phagosome; up regulation of protein localisation in phagocytic vesicle
Parent terms: is a positive regulation of protein localization; is a regulation of protein localization to phagocytic vesicle
Regulates: positively regulates protein localization to phagocytic vesicle
Aspect: biological process
Evidence codes: IEA electronic annotation

Genes annotated directly (1):
- ZDHHC5 (zinc finger DHHC-type palmitoyltransferase 5): involved in, IEA
